GO term: chromatin-protein adaptor activity
Species: Mus musculus
Database: Gene Ontology annotations
Description: An adaptor activity that brings together a protein and a region of the chromatin, such as a nucleosome, to establish or maintain the chromatin localization of the protein, or the complex to which it belongs.
Identifier: GO:0140463
Synonyms: chromatin adaptor; chromatin adaptor activity; chromatin receptor; chromatin-protein adaptor; protein-chromatin adaptor activity
Parent terms: is a protein-macromolecule adaptor activity
Child terms with annotated genes: histone reader activity (132); dsDNA-RNA triple helix-forming chromatin adaptor activity (1)
Aspect: molecular function
Evidence codes: IBA biological aspect of ancestor; IDA direct assay; IEA electronic annotation; IMP mutant phenotype; ISO sequence orthology; ISS sequence or structural similarity

Genes annotated directly (14):
- Rpa1 (replication protein A1): enables, IEA; ISO
- Glyr1 (glyoxylate reductase 1 homolog (Arabidopsis)): enables, ISO
- Mdc1 (mediator of DNA damage checkpoint 1): enables, ISS; ISO
- Zfp618 (zinc finger protein 618): enables, ISO
- Nbn (nibrin): enables, IDA (has input Terf2) PMID:28216226; ISS; IEA; ISO
- Prdm16 (PR domain containing 16): enables, IDA (has input Ehmt1; part of brown fat cell differentiation; occurs in chromatin) PMID:24196706; IDA (part of brown fat cell differentiation; occurs in chromatin) PMID:24703692; IDA (has input Med1; part of brown fat cell differentiation) PMID:25644604; IDA (has input Med1; part of brown fat cell differentiation) PMID:25644605
- Firre (functional intergenic repeating RNA element): enables, IDA (has input Suz12; has input Hnrnpk; has input Ezh2; part of dosage compensation by inactivation of X chromosome) PMID:33247132
- Rhno1 (RAD9-HUS1-RAD1 interacting nuclear orphan 1): enables, ISS; ISO
- Klf12 (Kruppel-like transcription factor 12): enables, IEA; ISO
- Lbr (lamin B receptor): enables, IMP (has input RNAcentral:URS000078452D_10090; part of random inactivation of X chromosome) PMID:27492478
- Tnrc18 (trinucleotide repeat containing 18): enables, ISS; ISO
- Baz2a (bromodomain adjacent to zinc finger domain, 2A): enables, IDA PMID:12198165; IBA
- H2ax (H2A.X variant histone): enables, IEA; ISO
- Ncoa6 (nuclear receptor coactivator 6): enables, IMP (has input Kmt2c; has input Kmt2d) PMID:17021013

Genes annotated directly: enables, ISS; IBA; IEA; ISO (4):
Htatsf1, Hells, Topbp1, Rad17

Genes annotated directly: enables, ISS; IEA; ISO (5):
Epc1, Phf13, Ercc6, Trim28, Uvssa

Genes annotated directly: enables, IBA (5):
Mbd1 Dnttip1 Mbd2 Mbd3l1 Mbd3

Further genes annotated to more specific terms (129):
Atad2b, Atrx, Brd1, Brd2, Brd3, Brd4, Brd7, Brd9, Brdt, Brpf1, Brpf3, Cbx1, Cbx2, Cbx3, Cbx4, Cbx5, Cbx7, Cbx8, Ccdc38, Cdyl, Cdyl2, Chd1, Chd1l, Chd5, Chd8,
Cxxc1, Dnajc2, Dnmt1, Dpf2, Dppa3, Ep300, Fgf2, Fmr1, Gm20815, Gm20821, Gm20825, Gm20830, Gm20834, Gm20873, Gm20914, Gm20918, Gm21118, Gm21310, Gm21719, Gm21721, Gm21778, Gm21812, Gm21854, Gm21874, Gm28171,
Gm29049, H1f2, Hdgfl2, Hltf, Hm629797, Il6, Ing1, Ing2, Ing3, Ing4, Ing5, Jade1, Jade2, Jade3, Jarid2, Kdm4a, Kmt2e, L3mbtl1, L3mbtl2, Lrwd1, Mbtd1, Mecp2, Mllt10, Mllt3, Morc3,
Morc4, Mphosph8, Msh6, Msl3, Msl3l2, Mtf2, Ncapg2, Phf1, Phf14, Phf19, Phf2, Phf8, Phip, Pih1d1, Pou5f1, Pwp1, Pwwp2a, Pygo1, Rag2, Rnf169, Setdb1, Sgf29, Spin1, Spin2c, Spin2d,
Spin2e, Spin2f, Spin2g, Spin4, Ssty1, Stk38, Suv39h1, Suv39h2, Suz12, Taf1, Taf3, Taf7, Tdrd3, Thap7, Tnf, Tonsl, Trim24, Trp53bp1, Ttll12, Uhrf1, Uimc1, Usp15, Wdr5, Yeats2, Yeats4,
Zcwpw1, Zcwpw2, Zmynd11, Zmynd8
